# Tachycardia, Atrioventricular Nodal Reentry

Organism: Rattus norvegicus
Source: Rat Genome Database disease ontology annotations
Evidence codes: ISO sequence orthology

Abnormally rapid heartbeats caused by reentry of atrial impulse into the dual (fast and slow) pathways of ATRIOVENTRICULAR NODE. The common type involves a blocked atrial impulse in the slow pathway which reenters the fast pathway in a retrograde direction and simultaneously conducts to the atria and the ventricles leading to rapid HEART RATE of 150-250 beats per minute.

Genes annotated directly (1):
- Mmp9 (matrix metallopeptidase 9): treatment, ISO PMID:15175065

Identifier: DOID:9000787
Synonyms: Atrioventricular Nodal Reentrant Tachycardia; AV Nodal Reentrant Tachycardia
Parent terms: is a Reciprocating Tachycardia
